ETV1 (ETS variant transcription factor 1)
Homo sapiens, ChEA3 tissue library, adipose

Content: genes co-expressed with the factor in samples of this tissue

Co-expressed genes (300):
RFX8, SYNJ2, DCBLD2, SSX2IP, CNIH3, TUBB3, PSD3, ETV5, CEP170, CTD-2375G15.1, CIT, AHRR, MYO1B, SLC9A7, PHLDA1, GPRIN1, ITPR3, RASSF8, ADAMTSL1, RP11-100E13.3, ITGB3, MTCL1, STX1A, IFNE, IPO5,
ADAMTS14, NTSR1, SLC7A14, SACS, COL13A1, PGAM1P7, SLC35E4, RPSAP52, UTP25, AXL, HS3ST3A1, HMGA2, ATP8B2, SPRED1, NGEF, SOCS5, ADAMTS6, RIN1, F2RL1, MAP4K4, RP11-541M12.3, CTD-2194F4.2, MMP16, FAM180A, CIP2A,
ABCC4, BRCA2, CSMD2, SDC1, AHNAK2, INSYN2B, TMEM158, SIPA1L3, CLIP2, FZD1, NT5E, RP11-420B22.2, FRMD5, PCDHGC5, FER1L6, SCARA3, SLC35F2, EXO1, H1-1, BARD1, FAM204CP, FRMD6, H2AC8, CD109, CLDN11,
GPR68, FJX1, NIBAN2, KIAA1549L, SRPK1, MYOF, H3C11, SOCS6, CDCA2, IFNWP19, IL13RA2, NEK10, ITGA2, C10orf55, H2AC16, PLXNA1, RP11-108A14.2, PAMR1, ELFN1, STC1, BDKRB2, RP11-253M7.3, H3C3, WDHD1, STEAP3,
H2BC14, ARMC9, ANKRD33, PDIA4, CLTC, SLC6A15, INA, MSANTD3, CDCP1, C14orf132, SLC20A1, RP11-792A8.3, TPBG, RALGPS2, WWTR1, PRKDC, NCS1, H4C6, RP11-95P9.1, CTBP2P8, NEIL3, TBC1D19, H3C2, KY, VCAN,
H1-5, IPO7, RP11-432B6.1, FERMT1, CAPRIN1, RP11-381E24.4, MTCL3, SUPT20HL1, FOXL1, HTR2C, KNL1, PRRX1, MCFD2, GLYATL1P2, TRIO, H3C7, PLEKHG4, NAGS, PDGFRA, NPTX1, ZSCAN23, CNGA3, KIF18A, DPP4, H2AC15,
HELLS, POLE2, STT3A, ASPM, NUP205, BRIP1, PPFIBP1, TMED7, H3C1, POLQ, BMAL2, TMEM132B, LTBP2, DZIP1, H2BC13, POLR3A, H4C4, JAM3, NIBAN1, RNF182, SP8, RP1-34B20.21, STT3B, H2BC10, HDLBP,
MYO1E, HGF, H4C3, FIP1L1, GPR161, MAP1A, INCENP, TPP2, PRKG2, CALR, RP1-305G21.1, GREM2, THSD4, ITGA10, RNF24, IFT80, GVINP2, H2AC17, PRNP, ADAM10, PLEC, DSEL, MSANTD3-TMEFF1, GRAMD1B, BRINP1,
PRKCA, CDC7, PLIN3, CAMK1G, ECT2, SCFD2, MRAP2, TBX3, CARNMT1, FLNA, IFNA1, FBXO5, ZSCAN20, CBFB, DHX9, H4C1, PTGES3P5, EPRS1, COL6A3, H2AC11, DNAJC13, RPEP1, SLC4A7, FANCB, SAMD15,
CLIC4, VAT1L, XRN2, HJURP, NCAPG, COLEC12, H2AC4, PDP1, H2BC11, FAM216B, ETV4, HMGA1, DNMT3B, H2AC13, H3C12, COPG1, CAD, TARS1, CLGN, TMEM200A, AP3B1, TWSG1, SYT11, TEX10, SYTL5,
H2BC17, MCM10, DOCK10, STEAP1B, H2AC12, H2AC14, H2AC21, CKAP5, CLDN20, SH2B3, PAQR3, CENPO, EXT1, COPA, SET, BEND6, PAFAH1B3, GMPS, GTF3C4, LMNB2, TNFRSF19, SECTM1, HYCC1, KIF14, HSPA13,
H1-3, ZNF730, RP11-81B10.2, CLDN12, HPS3, DNMT1, ALK, OSBPL3, USP22, RP11-210N13.1, H2BC5, CDCA4, FLNC, ESPL1, CENPF, CFAP20DC, BDKRB1, LTBP1, H2BC3, UGDH, GRIK1, ANKRD28, EFL1, CDC25A, SKA3
